Organism: Escherichia coli K-12 MG1655
Source: iModulonDB, dataset precise815
Method: independent component analysis of an RNA expression compendium
Expression variance explained: 0.05%

Member genes:
- dgt (b0160): dGTP triphosphohydrolase [Nucleotide transport and metabolism]
- degP (b0161): periplasmic serine endoprotease DegP [Post-translational modification, protein turnover,and chaperones]
- hcxA (b0599): hydroxycarboxylate dehydrogenase A [Energy production and conversion]
- ybdL (b0600): methionine-oxo-acid transaminase, PLP-dependent [Amino acid transport and metabolism]
- rnk (b0610): nucleoside diphosphate kinase regulator [Transcription]
- yciG (b1259): protein YciG
- cspB (b1557): Qin prophage; cold shock-like protein CspB [Transcription]
- uspB (b3494): putative universal stress (ethanol tolerance) protein B [Function unknown]
- ilvM (b3769): acetolactate synthase II subunit IlvM [Amino acid transport and metabolism]
- metE (b3829): cobalamin-independent homocysteine transmethylase [Amino acid transport and metabolism]
- yihL (b3872): putative transcriptional regulator YihL [Transcription]
- metB (b3939): O-succinylhomoserine(thiol)-lyase/O-succinylhomoserine lyase [Amino acid transport and metabolism]
- yjbS (b4621): uncharacterized protein YjbS

iModulon: Hot TALE Mut-1 iModulon
Category: Unknown
